Compound: Ziprasidone hydrochloride
Species: Homo sapiens
Database: DSigDB
Evidence: approved drug, PubChem bioassay activity

Targets (6):
- DRD2 (dopamine receptor D2)
- DRD3 (dopamine receptor D3)
- DRD4 (dopamine receptor D4)
- HTR2A (5-hydroxytryptamine receptor 2A)
- HTR2C (5-hydroxytryptamine receptor 2C)
- KCNH2 (potassium voltage-gated channel subfamily H member 2): IC50 0.12023 uM
